microRNA set: cellular response to acetylcholine (GO:1905145)
Species: Mus musculus
Database: miEAA, GO Annotations indirect mature

microRNAs (8):
- mmu-let-7b-5p
- mmu-miR-136-5p
- mmu-miR-324-3p
- mmu-miR-3473c
- mmu-miR-466i-3p
- mmu-miR-511-3p
- mmu-miR-582-5p
- mmu-miR-669f-3p
